Gene list: CTCF_HepG2_hg19_6 (part 1 of 3)
Species: Homo sapiens
Database: Harmonizome dataset ENCODE Transcription Factor Binding Site Profiles
Set type: transcription factor binding site profile
Association: gene-transcription factor binding site profile associations by binding of transcription factor near transcription start site of gene in cell line
Measurement: transcription factor DNA-binding by ChIP-seq

Genes (7143):
A2ML1, AAA1, AAAS, AACS, AADACL4, AADAT, AAMDC, AANAT, AARS2, AARSD1, AASDHPPT, AASS, ABCA1, ABCA15P, ABCA17P, ABCA2, ABCA3, ABCB10, ABCB8, ABCC1, ABCC10, ABCC3, ABCC4, ABCC5, ABCD1,
ABCD4, ABCE1, ABCF2, ABHD13, ABHD14A, ABHD14A-ACY1, ABHD14B, ABHD15, ABHD17B, ABHD17C, ABHD18, ABHD3, ABHD4, ABHD5, ABHD6, ABHD8, ABI1, ABI2, ABITRAM, ABLIM3, ABR, ABT1, ABTB2, ABTB3, ACAA1,
ACAA2, ACAD10, ACAD11, ACAD8, ACADVL, ACAP3, ACAT1, ACAT2, ACBD4, ACBD5, ACCS, ACER2, ACHE, ACIN1, ACKR3, ACO1, ACOT1, ACOT11, ACOT13, ACOT2, ACOX1, ACP2, ACSF2, ACSL3, ACSM1,
ACSS1, ACSS2, ACTB, ACTG1, ACTL10, ACTL6A, ACTL7B, ACTL9, ACTR1A, ACTR1B, ACTR3, ACTR3C, ACTR8, ACVR1, ACVR1C, ACVR2A, ACY1, ACYP2, ADA, ADAM11, ADAM12, ADAM15, ADAM17, ADAM22, ADAMTS1,
ADAMTS10, ADAMTS16, ADAMTS17, ADAMTS19, ADAMTS3, ADAMTS4, ADAMTS7, ADAMTSL2, ADAMTSL4, ADAMTSL5, ADAP1, ADAP2, ADCK1, ADCK5, ADCY1, ADCY4, ADGRA1, ADGRA2, ADGRA3, ADGRB2, ADGRB3, ADGRE2, ADGRF3, ADGRG3, ADGRG6,
ADHFE1, ADIPOR2, ADIRF, ADISSP, ADK, ADM, ADNP, ADORA1, ADORA2B, ADPGK, ADPRM, ADPRS, ADRA1B, ADRA1D, ADRA2A, ADRA2B, ADRA2C, ADRB3, ADRM1, ADSL, ADSS1, ADSS2, AFDN, AFDN-DT, AFF1,
AFG3L2, AFMID, AFP, AFTPH, AGAP2, AGAP3, AGBL1, AGBL3, AGBL5, AGFG1, AGMAT, AGO1, AGO2, AGPAT5, AGPS, AGRN, AGT, AHCY, AHCYL1, AHDC1, AHI1, AHI1-DT, AHNAK, AHNAK2, AHSA1,
AHSA2P, AHSG, AIF1L, AIG1, AIMP2, AIPL1, AIRIM, AJAP1, AJM1, AJUBA, AK3, AK9, AKAP1, AKAP19, AKAP5, AKAP8L, AKR1B1, AKR1B10, AKR1B15, ALAD, ALCAM, ALDH16A1, ALDH1A2, ALDH1B1, ALDH1L1,
ALDH2, ALDH3A2, ALDH3B1, ALDH5A1, ALDH7A1, ALDH9A1, ALG10, ALG10B, ALG11, ALG13, ALG1L1P, ALG2, ALG3, ALG5, ALG6, ALG9, ALK, ALKBH1, ALKBH2, ALKBH4, ALKBH5, ALKBH8, ALMS1, ALOX12P2, ALOXE3,
ALPK3, ALPL, ALS2, ALS2CL, ALYREF, AMBP, AMD1, AMDHD1, AMDHD2, AMER1, AMFR, AMIGO2, AMMECR1L, AMOTL2, AMPD3, AMT, AMZ1, ANAPC1, ANAPC10, ANAPC11, ANAPC2, ANGEL1, ANGPT2, ANGPTL4, ANGPTL5,
ANK3, ANKAR, ANKEF1, ANKFY1, ANKH, ANKIB1, ANKLE1, ANKLE2, ANKMY1, ANKRD10, ANKRD11, ANKRD13B, ANKRD13C, ANKRD13C-DT, ANKRD13D, ANKRD16, ANKRD17, ANKRD18A, ANKRD18B, ANKRD18DP, ANKRD19P, ANKRD2, ANKRD20A1, ANKRD20A2P, ANKRD20A3P,
ANKRD20A4P, ANKRD20A5P, ANKRD20A8P, ANKRD30BL, ANKRD31, ANKRD36, ANKRD36B, ANKRD39, ANKRD44, ANKRD46, ANKRD50, ANKRD52, ANKRD53, ANKRD6, ANKRD63, ANKRD9, ANKS6, ANO3, ANO5, ANO6, ANO9, ANP32B, ANTKMT, ANTXR1, ANXA11,
ANXA2P2, ANXA2R, ANXA4, ANXA5, ANXA6, ANXA7, AOC2, AOX1, AP1AR, AP1G2, AP1S2, AP1S3, AP2A2, AP2M1, AP3B1, AP3M1, AP3M2, AP3S1, AP3S2, AP4B1, AP4E1, AP5M1, AP5S1, APAF1, APBA1,
APBA3, APBB2, API5, APLF, APLN, APMAP, APOA1, APOA5, APOB, APOBEC3B, APOC3, APOD, APOE, APOL2, APOL4, APOL5, APOL6, APOM, APOO, APP, APPL2, APRT, AQP3, AQP6, AQP7,
AQP7P1, AQP8, AQR, ARAF, ARAP1, ARF3, ARF5, ARFGAP1, ARFGAP2, ARFGEF2, ARFIP1, ARFRP1, ARG2, ARHGAP12, ARHGAP19, ARHGAP19-SLIT1, ARHGAP22, ARHGAP26, ARHGAP27, ARHGAP29, ARHGAP4, ARHGAP40, ARHGAP42, ARHGAP45, ARHGAP5,
ARHGAP5-AS1, ARHGDIA, ARHGEF1, ARHGEF12, ARHGEF16, ARHGEF17, ARHGEF18, ARHGEF2, ARHGEF3, ARHGEF39, ARHGEF40, ARID1A, ARID1B, ARID2, ARID3A, ARID5A, ARID5B, ARIH1, ARIH2, ARIH2OS, ARK2N, ARL15, ARL2, ARL2-SNX15, ARL3,
ARL4A, ARL5C, ARL6IP1, ARL6IP6, ARL8B, ARMC1, ARMC12, ARMC2, ARMC5, ARMCX5, ARMCX5-GPRASP2, ARMCX6, ARMH3, ARPC1A, ARPC3, ARPC5, ARPC5L, ARRB1, ARRB2, ARRDC1-AS1, ARRDC3, ARSA, ARSB, ARSI, ARSK,
ART4, ARTN, ARV1, ARVCF, ASAH1, ASAP2, ASAP3, ASB12, ASB13, ASB16, ASB6, ASB8, ASB9P1, ASF1A, ASF1B, ASIC1, ASNSD1, ASPHD1, ASRGL1, ASS1, ASTL, ASXL1, ATAD1, ATAD2B, ATCAY,
ATE1, ATF1, ATF4, ATF6B, ATF7IP, ATG101, ATG12, ATG13, ATG16L1, ATG16L2, ATG2A, ATL1, ATL2, ATM, ATMIN, ATN1, ATOH8, ATOSA, ATOSB, ATOX1, ATP10D, ATP13A1, ATP1A1, ATP1B1, ATP1B3,
ATP2B2, ATP5F1D, ATP5MC2, ATP5MC3, ATP5ME, ATP5MG, ATP5MJ, ATP5MK, ATP6V0A1, ATP6V0B, ATP6V0C, ATP6V0CP3, ATP6V0D1, ATP6V0E1, ATP6V0E2, ATP6V1A, ATP6V1C1, ATP6V1C2, ATP6V1D, ATP6V1F, ATP6V1G1, ATP6V1G2, ATP7A, ATP7B, ATP8A1,
ATP8B2, ATP8B3, ATP9A, ATPAF2, ATRAID, ATXN1, ATXN1L, ATXN2L, ATXN3, ATXN7L1, ATXN7L3, ATXN7L3B, AURKAIP1, AVIL, AVPI1, AVPR1A, AVPR1B, AXIN1, AXIN2, AZGP1P1, AZI2, AZIN1, B2M, B3GALNT2, B3GALT4,
B3GALT6, B3GAT2, B3GLCT, B3GNT2, B3GNT7, B4GALNT1, B4GALT1, B4GALT3, B4GALT4, B4GALT6, B4GALT7, BACC1, BACE1, BACE2, BAD, BAG1, BAG2, BAG3, BAHD1, BAIAP2L1, BAK1, BAMBI, BANF1, BANK1, BANP,
BARX2, BASP1, BASP1-AS1, BATF2, BATF3, BAZ1A, BAZ1B, BAZ2A, BBIP1, BBOX1, BBS10, BBS12, BBS5, BCAM, BCAP29, BCAP31, BCAR3, BCAS4, BCL11A, BCL11B, BCL2, BCL2L1, BCL2L11, BCL2L12, BCL2L2,
BCL2L2-PABPN1, BCL6B, BCL7C, BCLAF1, BCO2, BCOR, BCR, BCRP2, BCS1L, BDH2, BDNF-AS, BDP1, BECN1, BEND3, BEND6, BEST4, BEX1, BEX5, BGN, BHLHE40, BHMT, BICD1, BICD2, BICDL1, BICDL2,
BICDL3P, BICRA, BICRAL, BIK, BIRC2, BIRC3, BIRC7, BIVM, BLCAP, BLID, BLM, BLOC1S3, BLOC1S4, BLOC1S5, BLOC1S5-TXNDC5, BLTP2, BLTP3A, BLVRB, BMF, BMP1, BMP2K, BMP4, BMPR1A, BNIP1, BNIP2,
BNIP3L, BOD1, BOD1L1, BOLA3, BOLA3-DT, BOLL, BORCS5, BORCS6, BPGM, BPHL, BPI, BPIFA2, BPTF, BRAF, BRAP, BRAT1, BRCA1, BRD3OS, BRD4, BRD7, BRD8, BRD9, BRF2, BRI3, BRI3BP,
BRIX1, BRMS1L, BRPF3, BRSK2, BRWD1, BRWD1-AS1, BRWD3, BTBD17, BTBD18, BTBD19, BTBD3, BTBD7, BTC, BTF3, BTG1, BTN2A3P, BTN3A2, BTRC, BUD31, BYSL, BZW1, C11orf24, C11orf52, C11orf71, C11orf86,
C11orf87, C12orf42, C12orf56, C12orf57, C12orf71, C14orf119, C14orf132, C15orf40, C16orf86, C16orf95, C17orf75, C18orf54, C19orf12, C19orf25, C1GALT1, C1orf115, C1orf159, C1orf174, C1orf210, C1orf220, C1orf35, C1orf50, C1orf52, C1orf54, C1orf56,
C1QB, C1QBP, C1QC, C1QL1, C1QL4, C1QTNF1, C1QTNF12, C1R, C1RL, C1RL-AS1, C1S, C20orf141, C20orf203, C20orf204, C20orf96, C21orf58, C22orf31, C2CD3, C2CD4A, C2CD5, C2orf42, C2orf72, C3orf18, C3orf36, C3orf49,
C3orf80, C4orf46, C5AR1, C5orf15, C5orf22, C5orf63, C6orf120, C6orf132, C6orf89, C7orf57, C8G, C9orf163, C9orf40, C9orf50, C9orf85, CA11, CA13, CA14, CA2, CA9, CAAP1, CAB39, CAB39L, CABLES2, CABP1,
CACFD1, CACNA1G, CACNA1H, CACNA1S, CACNA2D2, CACNB3, CACNG7, CACYBP, CAD, CADM1, CADM2, CADPS2, CAGE1, CALB2, CALCB, CALCOCO2, CALHM5, CALM2, CALML5, CALR, CAMK1D, CAMK2D, CAMK2N1, CAMKK2, CAMKMT,
CAMLG, CAMSAP3, CAMTA1, CAMTA2, CAP1, CAPN1, CAPN11, CAPN5, CAPN7, CAPRIN1, CAPRIN2, CAPZA2, CARD6, CARD9, CARHSP1, CARINH, CARM1, CARMIL1, CARMIL2, CARNMT1, CARS1, CARS2, CASC2, CASD1, CASKIN1,
CASKIN2, CASP10, CASP2, CASP6, CASP7, CASP8, CASP9, CASTOR1, CASTOR3P, CATIP, CATSPER4, CATSPERD, CATSPERG, CATSPERZ, CAV1, CBFB, CBL, CBLC, CBLL1, CBLN2, CBLN3, CBR4, CBS, CBX2, CBX4,
CBX6, CBX8, CBY1, CBY2, CC2D1B, CC2D2B, CCBE1, CCDC107, CCDC110, CCDC117, CCDC124, CCDC127, CCDC137, CCDC142, CCDC144A, CCDC144BP, CCDC144CP, CCDC148, CCDC149, CCDC150, CCDC159, CCDC163, CCDC170, CCDC171, CCDC175,
CCDC178, CCDC18, CCDC24, CCDC28B, CCDC38, CCDC39, CCDC40, CCDC42, CCDC47, CCDC59, CCDC6, CCDC63, CCDC66, CCDC7, CCDC73, CCDC77, CCDC80, CCDC82, CCDC83, CCDC85A, CCDC85B, CCDC87, CCDC88A, CCDC88B, CCDC88C,
CCDC90B, CCDC92, CCDC93, CCDC97, CCDC9B, CCER1, CCL1, CCL16, CCL20, CCL27, CCM2, CCN1, CCN2, CCN3, CCNA2, CCNB2, CCND1, CCNDBP1, CCNE2, CCNF, CCNG1, CCNJ, CCNK, CCNL2, CCNP,
CCNT2, CCP110, CCPG1, CCR1, CCR10, CCRL2, CCS, CCSER2, CCT2, CCT3, CCT4, CCZ1B, CD14, CD160, CD164, CD1B, CD209, CD22, CD24, CD274, CD276, CD2AP, CD2BP2, CD300LB, CD300LG,
CD38, CD55, CD58, CD6, CD63, CD80, CD81, CD82, CD83, CD8A, CDADC1, CDAN1, CDC123, CDC14A, CDC14B, CDC20, CDC20B, CDC25B, CDC26, CDC34, CDC37, CDC37L1, CDC40, CDC42BPA, CDC42BPG,
CDC42EP1, CDC42EP2, CDC42EP4, CDC42SE1, CDC42SE2, CDC7, CDC73, CDCA4, CDCA7, CDCA8, CDH1, CDH2, CDH22, CDH24, CDHR2, CDIPT, CDK10, CDK11A, CDK11B, CDK13, CDK14, CDK17, CDK18, CDK2AP1, CDK2AP2,
CDK3, CDK5, CDK5RAP1, CDK5RAP3, CDK8, CDK9, CDKL4, CDKN1A, CDKN2A, CDKN2A-AS1, CDKN2B, CDKN2B-AS1, CDKN2C, CDKN3, CDON, CDR2L, CDRT15P3, CDRT7, CDS2, CDV3, CDX1, CEACAM1, CEACAM3, CEACAM5, CEACAM6,
CEACAM8, CEBPA, CEBPB, CEBPD, CEBPE, CEBPG, CEBPZ, CECR3, CEL, CELF1, CELF3, CELF5, CELSR1, CELSR3, CEMIP, CEMIP2, CEND1, CENPB, CENPH, CENPL, CENPM, CENPN, CENPO, CENPS, CENPS-CORT,
CENPV, CEP104, CEP120, CEP126, CEP135, CEP152, CEP162, CEP192, CEP350, CEP43, CEP57, CEP70, CEP85, CEP95, CERCAM, CERK, CERS1, CERS5, CES1, CES3, CES4A, CETN4P, CFAP119, CFAP157, CFAP184,
CFAP20, CFAP210, CFAP276, CFAP299, CFAP36, CFAP410, CFAP418, CFAP46, CFAP52, CFAP58, CFAP61, CFAP68, CFAP77, CFAP90, CFAP95, CFAP97D1, CFD, CFI, CFL1, CFL1P1, CFLAR, CFLAR-AS1, CGB1, CGB2, CGB7,
CGNL1, CGRRF1, CHAC2, CHAF1A, CHAMP1, CHCHD10, CHCHD4, CHCHD5, CHCHD6, CHCT1, CHD1L, CHD2, CHD5, CHD6, CHD9, CHDH, CHEK1, CHEK2, CHGA, CHGB, CHLSN, CHMP4A, CHMP4C, CHMP5, CHMP6,
CHN1, CHP1, CHPT1, CHRAC1, CHRDL2, CHRM4, CHRNA1, CHRNA3, CHRNA7, CHRNB1, CHRND, CHRNE, CHST11, CHST12, CHST13, CHST14, CHST7, CHUK, CIAO1, CIAO2A, CIAO3, CIART, CIB1, CIB2, CILK1,
CILP, CIMAP3, CIMIP2A, CIMIP2C, CIMIP5, CIMIP6, CIP2A, CIROZ, CISD3, CISH, CITED1, CITED2, CITED4, CIZ1, CKB, CKLF, CKLF-CMTM1, CLCF1, CLCN2, CLCN3, CLCNKB, CLDN1, CLDN2, CLDN23, CLDN25,
CLDN4, CLDN6, CLDN9, CLEC11A, CLEC12B, CLEC16A, CLGN, CLHC1, CLIC4, CLIP1, CLN3, CLOCK, CLPB, CLPX, CLSPN, CLSTN3, CLTA, CLTB, CLU, CLUHP3, CLUL1, CLYBL, CMC2, CMIP, CMKLR1,
CMPK2, CMTM3, CMTM4, CMTM8, CMTR1, CMTR2, CNDP2, CNEP1R1, CNIH1, CNKSR1, CNKSR3, CNMD, CNN3, CNNM1, CNNM2, CNNM3, CNNM4, CNOT10, CNOT11, CNOT4, CNOT6L, CNOT7, CNPPD1, CNPY1, CNPY2,
CNPY3, CNTD1, CNTFR, CNTN4, CNTNAP1, CNTNAP4, COA3, COA5, COA7, COASY, COBLL1, COCH, COG1, COG2, COG3, COG6, COG8, COIL, COL11A1, COL12A1, COL13A1, COL14A1, COL16A1, COL19A1, COL1A1,
COL1A2, COL20A1, COL22A1, COL26A1, COL27A1, COL2A1, COL6A2, COL6A4P1, COL8A2, COL9A2, COLCA1, COLEC12, COLGALT1, COMMD2, COMMD4, COMMD5, COMMD6, COMMD7, COMMD8, COMTD1, COP1, COPS4, COPS5, COPS7A, COPS7B,
COPS8, COPZ1, COPZ2, COQ10A, COQ10B, COQ2, COQ5, COQ6, CORIN, CORO1C, CORO2A, CORO2B, COX11, COX14, COX15, COX20, COX5B, COX6A1, COX7A2L, COX7B, COX8A, COX8C, COXFA4L2, COXFA4L3, CPA1,
CPE, CPEB3, CPED1, CPLANE1, CPLANE2, CPLX2, CPN2, CPNE1, CPNE2, CPNE3, CPNE4, CPNE5, CPNE8, CPS1-IT1, CPSF1, CPSF3, CPSF4L, CPSF7, CPVL, CPXM1, CPZ, CRABP2, CRADD, CRB2, CRBN,
CRCP, CREB1, CREB3, CREB3L2, CREB3L4, CREB5, CREBBP, CREBZF, CREG2, CRELD1, CREM, CRH, CRIM1, CRIP1, CRIP3, CRIPT, CRISPLD1, CRK, CRKL, CRLF1, CRLF3, CRLS1, CRMA, CRPPA, CRY1,
CRYBA2, CRYBB2P1, CRYBG1, CRYM, CRYZ, CSDC2, CSDE1, CSF3, CSGALNACT2, CSHL1, CSK, CSMD3, CSNK1A1, CSNK1D, CSNK1G1, CSNK2A1, CSNK2A2, CSPG5, CSPP1, CSRNP1, CSRP2, CST9, CSTF2, CSTF3, CT45A6,
CT62, CTCF, CTCFL, CTDNEP1, CTDSP1, CTDSPL2, CTHRC1, CTIF, CTNNA1, CTNNA2, CTNNA3, CTNNBL1, CTNS, CTR9, CTRL, CTSA, CTSL, CTSO, CTTNBP2NL, CTXN1, CUL5, CUL7, CUTA, CUTC, CUX1,
CX3CL1, CXADR, CXCL12, CXCL2, CXCL3, CXCR3, CXCR4, CXorf58, CXXC1, CXXC5, CYB561, CYB561D1, CYB5A, CYB5D1, CYB5R1, CYB5R4, CYBC1, CYC1, CYFIP2, CYP1A1, CYP1B1, CYP20A1, CYP26A1, CYP26B1, CYP27B1,
CYP2U1, CYP2W1, CYP3A7, CYP46A1, CYP4F12, CYP4V2, CYP51A1, CYP7B1, CYREN, CYRIB, CYS1, CYSTM1, CYTH3, D2HGDH, DAAM1, DAAM2, DAB1, DAB2, DACT3, DAD1, DAGLA, DAGLB, DALRD3, DAPK1, DAPK2,
DARS2, DAZAP1, DBF4, DBIL5P, DBNDD1, DBP, DCAF12, DCAF15, DCAF17, DCAF5, DCBLD1, DCC, DCLK3, DCLRE1B, DCTD, DCTN1, DCTN6, DCTPP1, DCUN1D2, DCUN1D4, DCXR, DDAH1, DDAH2, DDB1, DDB2,
DDHD1, DDHD2, DDIAS, DDIT3, DDIT4, DDN, DDOST, DDX1, DDX10, DDX11, DDX18, DDX20, DDX21, DDX23, DDX27, DDX42, DDX46, DDX47, DDX5, DDX52, DDX55, DDX6, DDX60, DEAF1, DECR1,
DECR2, DEDD, DEDD2, DEF6, DEF8, DEFB121, DEFB123, DEFB132, DEK, DEMA1, DENND1A, DENND1B, DENND1C, DENND2C, DENND3, DENND4B, DENND6B, DENR, DEPDC1B, DEPDC4, DEPP1, DEPTOR, DESI2, DET1, DEXI,
DFFB, DGAT1, DGAT2, DGCR8, DGKA, DGKD, DGKE, DGKH, DHCR24, DHDH, DHFR, DHRS1, DHRS13, DHRS2, DHRS4, DHRS4-AS1, DHRS4L1, DHRS7, DHTKD1, DHX33, DHX34, DHX35, DHX8, DIAPH1, DIO3,
DIP2A, DIP2B, DIPK1A, DIPK2A, DIRC3, DISP2, DISP3, DKC1, DKK1, DKK2, DLAT, DLEU1, DLG4, DLG5, DLK2, DLL3, DLL4, DLST, DLX1, DLX2, DLX3, DLX6, DMAC2, DMAC2L, DMAP1,
DMKN, DMRT1, DMTN, DMXL2, DNAAF1, DNAAF2, DNAAF3, DNAAF9, DNAH10, DNAH7, DNAJB2, DNAJB8-AS1, DNAJC11, DNAJC18, DNAJC19, DNAJC22, DNAJC25, DNAJC25-GNG10, DNAJC3, DNAJC6, DNASE1, DNER, DNLZ, DNM1, DNM1L,
DNM2, DNMBP, DNMT3A, DNMT3B, DNPEP, DNPH1, DNTTIP1, DOC2GP, DOCK3, DOCK5, DOCK6, DOCK8, DOCK8-AS1, DOCK9, DOK1, DOK2, DOP1A, DPAGT1, DPEP3, DPH1, DPH3, DPH7, DPM1, DPP3, DPP4,
DPP8, DPP9, DPY19L1, DPY19L4, DPY30, DPYSL5, DRAM1, DRC10, DRC12, DRC2, DRC8, DRD3, DROSHA, DSC2, DSCR9, DSE, DSEL, DSG2, DSN1, DSP, DSTN, DTD1, DTL, DTWD1, DTWD2,
DTX2, DTX4, DUSP1, DUSP10, DUSP11, DUSP12, DUSP13B, DUSP14, DUSP16, DUSP18, DUSP2, DUSP23, DUSP28, DUSP3, DUSP4, DUSP5, DUSP7, DUSP9, DVL1, DYM, DYNC1LI2, DYNC2H1, DYNLL1, DYNLL2, DYNLT2,
DYRK2, DYRK3, DYSF, DZIP1L, DZIP3, E2F1, E2F2, E2F3, E2F5, E4F1, EAPP, EARS2, ECD, ECE2, ECEL1, ECHDC2, ECI1, ECI2, ECPAS, ECSIT, EDAR, EDEM2, EDN1, EDN2, EEA1,
EEF1A1, EEF1AKMT2, EEF1B2, EEF2, EEF2K, EEF2KMT, EEIG2, EEPD1, EFCAB11, EFCAB13, EFEMP2, EFHD1, EFNA4, EFNB1, EFNB2, EFR3B, EGFEM1P, EGFLAM, EGLN2, EGR1, EGR2, EGR3, EGR4, EHBP1L1, EHD1,
EHD2, EHD3, EHD4, EHMT1, EI24, EID2, EID2B, EIF1, EIF1AD, EIF1B, EIF2AK2, EIF2B2, EIF2B4, EIF2B5, EIF2D, EIF2S1, EIF2S2, EIF2S3, EIF3F, EIF3G, EIF3J, EIF4E, EIF4E2, EIF4EBP1, EIF4EBP3,
EIF5, EIF5B, EIPR1, ELAC1, ELAC2, ELAPOR1, ELAPOR2, ELAVL3, ELF3, ELF5, ELFN1, ELFN2, ELK4, ELL, ELL2, ELL3, ELMO1, ELMO2, ELMO3, ELMOD1, ELMOD2, ELN, ELOA2, ELOF1, ELOVL1,
ELOVL2, ELOVL3, ELOVL4, ELOVL5, ELOVL7, ELP1, ELP3, ELP5, ELP6, EMC4, EMC9, EME2, EMID1, EML2, EML3, EML5, EML6, EMP2, EMSY, ENC1, ENDOG, ENKD1, ENO1, ENO1-AS1, ENOPH1,
ENOSF1, ENOX1, ENPP1, ENTPD4, ENTPD6, ENTPD7, ENTREP2, ENTREP3, EOGT, EOLA2, EOMES, EP400, EPAS1, EPB41L2, EPB41L4A, EPB41L4A-AS1, EPB41L4B, EPB41L5, EPB42, EPC1, EPC2, EPCIP-AS1, EPDR1, EPHA1, EPHA10,
EPHA2, EPHA4, EPHA6, EPHB1, EPHB3, EPHB4, EPHB6, EPHX1, EPHX4, EPM2A, EPM2AIP1, EPN3, EPO, EPOR, EPPIN, EPPIN-WFDC6, EPRS1, EPS8, EPS8L2, EPX, ERAP1, ERBB2, ERBB3, ERBB4, ERBIN,
ERC1, ERC2, ERCC4, ERCC5, ERCC6, ERF, ERGIC1, ERGIC3, ERI2, ERICH1, ERLIN1, ERLIN2, ERMARD, ERMN, ERMP1, ERP27, ERP29, ESAM, ESCO1, ESF1, ESPL1, ESPN, ESR2, ESRP1, ESRP2,
ESRRA, ESS2, ESYT1, ESYT2, ETFDH, ETNPPL, ETS2, ETV1, ETV2, ETV6, EVC, EVC2, EVI5L, EVPL, EVPLL, EXD1, EXD3, EXO1, EXOC3L4, EXOC5, EXOG, EXOSC3, EXOSC4, EXOSC6, EXOSC8,
EXT2, EXTL3, EYA1, EZH1, EZR, F10, F11R, F12, F13B, F2, F2R, F2RL1, F3, F5, FA2H, FAABTP, FAAP100, FABP1, FABP5, FADS1, FADS2, FADS3, FAF1, FAF2, FAHD1,
FAHD2A, FAIM2, FAM110A, FAM111A, FAM111B, FAM117A, FAM117B, FAM124A, FAM131C, FAM133B, FAM149B1, FAM156A, FAM161A, FAM161B, FAM162A, FAM167A, FAM167B, FAM171A1, FAM171A2, FAM171B, FAM177A1, FAM177B, FAM184A, FAM194C, FAM199X,
FAM201A, FAM20A, FAM215A, FAM216A, FAM217B, FAM220A, FAM222A, FAM225A, FAM225B, FAM227B, FAM229B, FAM234A, FAM234B, FAM241A, FAM241B, FAM32A, FAM3C, FAM47E-STBD1, FAM50B, FAM53B, FAM66B, FAM66C, FAM66D, FAM76A, FAM76B,
FAM78A, FAM78B, FAM89B, FAM8A1, FANCA, FANCC, FANCF, FANCI, FANCM, FANK1, FARP1, FARP2, FARS2, FASN, FASTKD4, FASTKD5, FAT4, FATE1, FAXC, FBH1, FBLN1, FBN3, FBRS, FBXL15, FBXL19-AS1,
FBXL21P, FBXL8, FBXL9P, FBXO11, FBXO16, FBXO17, FBXO2, FBXO30, FBXO31, FBXO32, FBXO33, FBXO34, FBXO38, FBXO4, FBXO42, FBXO43, FBXO44, FBXO46, FBXO48, FBXO5, FBXO6, FBXO7, FBXW5, FCGBP, FCHO2,
FCHSD2, FCN3, FCSK, FDPS, FDX1, FDXACB1, FEM1A, FEM1B, FER, FERMT1, FERMT2, FERMT3, FES, FFAR1, FGD6, FGF1, FGF17, FGF18, FGF2, FGF7, FGF8, FGF9, FGFBP2, FGFBP3, FGFR1,
FGFR1OP2, FGFR2, FGFR4, FHIP2A, FHIT, FHOD1, FHOD3, FIBCD1, FIBP, FIG4, FIGLA, FIGN, FIMP1, FIS1, FITM2, FJX1, FKBP10, FKBP11, FKBP3, FKBP4, FKBP7, FKBPL, FLJ21408, FLJ25758, FLJ33534,
FLJ36777, FLJ42351, FLJ45513, FLNA, FLNB, FLRT2, FLRT3, FLT3LG, FLT4, FLVCR2, FMC1, FMNL2, FMNL3, FMO4, FMOD, FN3K, FNBP1, FNBP1L, FNBP4, FNDC1, FNDC3A, FNDC3B, FNDC4, FNDC5, FNDC8,
FNIP1, FNTB, FOSB, FOSL2, FOXA1, FOXA2, FOXA3, FOXC1, FOXD2, FOXJ2, FOXK1, FOXN2, FOXO1, FOXO3, FOXP4, FOXQ1, FOXS1, FPGS, FRA10AC1, FRAS1, FRAT1, FRAT2, FREM1, FRG1, FRG1BP,
FRK, FRMD3, FRMD4B, FRMD5, FRMD6-AS1, FRS2, FRS3, FRY, FSAF1, FSBP, FSCB, FSCN1, FSCN2, FSD1L, FSIP2, FST, FSTL4, FTCD, FTCDNL1, FTH1, FTSJ1, FTSJ3, FTX, FUBP1, FUCA1,
FUCA2, FUNDC1, FUT2BP, FUT8, FXN, FXR1, FXR2, FXYD1, FXYD3, FXYD5, FXYD7, FYB2, FYN, FYTTD1, FZD3, FZD4, FZD5, FZD7, FZD8, G2E3, G3BP1, GAA, GAB1, GAB2, GABARAP,
GABBR2, GABPB2, GABRA5, GABRB1, GAD1, GADD45B, GADD45G, GAK, GAL3ST4, GALK1, GALM, GALNS, GALNT10, GALNT11, GALNT13, GALNT16, GALNT18, GALNT2, GALNT4, GALR2, GALR3, GALT, GAMT, GAPVD1, GAREM1,
GAREM2, GARIN1A, GARRE1, GAS1, GAS2, GAS2L1, GASK1B, GATA2, GATA3, GATA4, GATA6, GATAD1, GATAD2A, GATAD2B, GATB, GATC, GBA1LP, GBE1, GBX1, GBX2, GCC2, GCFC2, GCG, GCH1, GCHFR,
GCKR, GCLC, GCLM, GDAP1L1, GDAP2, GDE1, GDF1, GDF15, GDF5, GDF6, GDF7, GDF9, GDNF, GDPD1, GDPD2, GDPD3, GDPD5, GDPGP1, GEM, GEMIN4, GEN1, GFAP, GFER, GFI1, GFI1B,
GFM1, GFM2, GFOD1, GFUS, GGA1, GGA2, GGA3, GGACT, GGNBP1, GGT1, GGT5, GGT6, GGT7, GGT8P, GGTA1P, GH1, GH2, GHDC, GHITM, GHR, GHRLOS, GID4, GIGYF2, GINM1, GINS4,
GIPC3, GIT2, GJB1, GJC1, GJC3, GJD3, GK5, GLB1L3, GLCE, GLI1, GLI3, GLIPR1L1, GLIPR1L2, GLIS2, GLMN, GLOD4, GLOD5, GLP2R, GLRA2, GLRX2, GLTP, GLTPD2, GMFB, GMIP, GMPPA,
GMPS, GNA14, GNAI1, GNAS, GNAS-AS1, GNAT1, GNB1L, GNMT, GNPAT, GNPDA1, GNPTAB, GOLIM4, GOLT1A, GON7, GOPC, GORASP2, GOSR1, GOT1, GOT2, GP1BB, GP2, GPAT4, GPATCH2, GPATCH4, GPBAR1,
GPC3, GPC6, GPCPD1, GPER1, GPHA2, GPHN, GPKOW, GPN3, GPR108, GPR137C, GPR142, GPR150, GPR152, GPR156, GPR157, GPR160, GPR162, GPR17, GPR176, GPR3, GPR35, GPR37L1, GPR39, GPR55, GPR68,
GPR88, GPRC5A, GPRC5B, GPRIN1, GPSM2, GPT2, GPX1, GPX8, GRAMD1A, GRAMD1C, GRB14, GRB2, GREB1, GREB1L, GRHL1, GRHPR, GRIA4, GRIK4, GRIN2A, GRIN2C, GRIN3B, GRK2, GRK4, GRK5, GRM8,
GRN, GRPEL2, GRPR, GRWD1, GRXCR2, GSAP, GSDMB, GSDMD, GSE1, GSG1L, GSPT1, GSR, GSS, GSTA4, GSTCD, GSTT1, GSTZ1, GTF2E2, GTF2F1, GTF2F2, GTF2H5, GTF2I, GTF3A, GTF3C2, GTPBP10,
GTPBP2, GTPBP4, GTSE1, GTSE1-DT, GUCA1A, GUCD1, GUCY1A2, GUCY2EP, GUF1, GUK1, GULP1, GUSBP1, GUSBP2, GUSBP4, GUSBP5, GXYLT1, GXYLT2, GYG1, GYG2P1, GYS1, GZF1, H1-10, H1-10-AS1, H1-2, H2AC17,
H2AC20, H2AC21, H2AC25, H2AC4, H2AC6, H2AC7, H2AC8, H2AX, H2AZ1, H2AZ2, H2BC10, H2BC17, H2BC21, H2BC26, H2BC3, H2BC4, H2BC7, H2BC8, H2BC9, H3-3A, H3-3B, H3-4, H3C10, H3C12, H3C2,
H3C3, H3C4, H3C7, H3C8, H3P6, H4C16, H4C2, H4C3, H4C4, H4C5, H6PD, HACD1, HACD2, HACD3, HACE1, HADHA, HADHB, HAGH, HAO2, HAPLN1, HAPLN2, HAPLN3, HAPSTR1, HAR1A, HARBI1
